Organism: Homo sapiens
Source: Harmonizome dataset DISEASES Text-mining Gene-Disease Association Evidence Scores
Set type: disease
Association: gene-disease associations from automated text-mining of biomedical literature
Measurement: association by text-mining

Genes (44):
PARVA, MAP4K4, LINS1, RPS12, RPS8, CSNK2A2, SPAG1, CSNK2B, TLR10, G6PD, CSNK2A1, MAFB, CAT, GPX5, GPX4, HP, SOD2, HPR, GPX1, SIRPA, SOD1, GYPC, SH2D1A, RDX, C1QBP,
MSN, MAF, CSN1S1, TPH1, RAG2, GPI, CSF1R, CD9, EZR, GGT1, TPR, CYGB, HLA-DQA1, IL1B, CD4, TGFB2, HLA-B, RUNX1, GOT1

Set: theileriasis
A parasitic protozoa infectious disease that involves infection of humans and cattle caused by a genus of parasitic protozoa Theileria, which is transmitted by ixodid ticks. (Human Disease Ontology, DOID_3733)
